# PD050587

Organism: Homo sapiens
Source: Probes & Drugs

Targets (8):
- CYP3A4 (cytochrome P450 family 3 subfamily A member 4): biochemical pActivity 4.35
- CYP2C9 (cytochrome P450 family 2 subfamily C member 9): biochemical pActivity 5.28
- CYP19A1 (cytochrome P450 family 19 subfamily A member 1): biochemical pActivity 4.89
- KCNQ4 (potassium voltage-gated channel subfamily Q member 4): activator; biochemical pActivity 5.0
- KCNQ3 (potassium voltage-gated channel subfamily Q member 3): biochemical pActivity 6.16
- KCNQ5 (potassium voltage-gated channel subfamily Q member 5): activator
- KCNQ2 (potassium voltage-gated channel subfamily Q member 2): activator; biochemical pActivity 5.5; cellular pActivity 5.84
- CYP1A2 (cytochrome P450 family 1 subfamily A member 2): biochemical pActivity 4.11
